Disease: proteasome-associated autoinflammatory syndrome
Species: Mus musculus
Database: Alliance of Genome Resources disease annotations
Description: An autoinflammatory disease that is characterized by early onset, dermatitis, dysregulation of the immune response and variable features of recurrent fever, joint contractures, lipodystrophy, hepatosplenomegaly, anemia and calcifications.
Identifier: DOID:0060913
Synonyms: proteasome-associated autoinflammatory syndromes; PROTEOSOME-ASSOCIATED AUTOINFLAMMATORY SYNDROME
Parent terms: is a autoinflammatory disease; is a lipodystrophy; is a Hereditary Autoinflammatory Diseases
Child terms with annotated genes: proteasome-associated autoinflammatory syndrome 1 (3); proteosome-associated autoinflammatory syndrome 2 (1); proteosome-associated autoinflammatory syndrome 4 (1); proteosome-associated autoinflammatory syndrome 3 (1); proteosome-associated autoinflammatory syndrome 5 (1)
Evidence codes: IEA electronic annotation

Associated genes (1):
- Psmb9 (proteasome (prosome, macropain) subunit, beta type 9 (large multifunctional peptidase 2)): implicated via orthology, IEA based on PSMB9 (Hsa)

Further genes annotated to more specific terms (7):
- Pomp (proteasome maturation protein)
- Psmb10 (proteasome (prosome, macropain) subunit, beta type 10)
- Psmb11 (proteasome (prosome, macropain) subunit, beta type, 11)
- Psmb4 (proteasome (prosome, macropain) subunit, beta type 4)
- Psmb5 (proteasome (prosome, macropain) subunit, beta type 5)
- Psmb8 (proteasome (prosome, macropain) subunit, beta type 8 (large multifunctional peptidase 7))
- Psmg2 (proteasome (prosome, macropain) assembly chaperone 2)
